microRNA family: miR-452-5p/892-3p (seed ACUGUUU)
Species: Homo sapiens
Database: TargetScanHuman 8.0
Description: Members: hsa-miR-452-5p AACUGUUUGCAGAGGAAACUGA; hsa-miR-4676-3p CACUGUUUCACCACUGGCUCUU; hsa-miR-892c-3p CACUGUUUCCUUUCUGAGUGGA
Method: default predictions from seed matches in 3' UTRs; a lower score predicts stronger repression

Cumulative weighted context++ score -0.4 or lower (23):
HAT1, IMMP2L, ARF4, FAM8A1, CCN6, ADD3, ARMC10, AC117395.1, FLJ20373, VAPB, TNFSF13B, ANAPC4, SCX, BRMS1L, ZNF644, INTS8, MAB21L2, DSTN, HMGB3, DACT1, PURA, AC023632.1, DR1

Score from -0.4 to -0.2 (70):
- AC074091.13
- ACTR3 (actin related protein 3)
- ANKRD10 (ankyrin repeat domain 10)
- ANKRD27 (ankyrin repeat domain 27)
- ANKS1B (ankyrin repeat and sterile alpha motif domain containing 1B)
- BZW1 (basic leucine zipper and W2 domains 1)
- CACNA2D1 (calcium voltage-gated channel auxiliary subunit alpha2delta 1)
- CAMK2G (calcium/calmodulin dependent protein kinase II gamma)
- CASD1 (CAS1 domain sialic acid O acetyltransferase 1)
- CCNO (cyclin O)
- CDKN1B (cyclin dependent kinase inhibitor 1B)
- CEP57L1 (centrosomal protein 57 like 1)
- CHD2 (chromodomain helicase DNA binding protein 2)
- CNPPD1 (cyclin Pas1/PHO80 domain containing 1)
- CNTD1 (cyclin N-terminal domain containing 1)
- COL23A1 (collagen type XXIII alpha 1 chain)
- CYBRD1 (cytochrome b reductase 1)
- CYTH3 (cytohesin 3)
- DCLK1 (doublecortin like kinase 1)
- DUSP6 (dual specificity phosphatase 6)
- EEF1AKMT2 (EEF1A lysine methyltransferase 2)
- ELAVL2 (ELAV like RNA binding protein 2)
- EPS8 (EGFR pathway substrate 8, signaling adaptor)
- GDF11 (growth differentiation factor 11)
- GRM3 (glutamate metabotropic receptor 3)
- HDIP1 (HDAC and MIER1 interacting protein 1)
- IL6ST (interleukin 6 cytokine family signal transducer)
- KBTBD7 (kelch repeat and BTB domain containing 7)
- KLF7 (KLF transcription factor 7)
- LDLRAD3 (low density lipoprotein receptor class A domain containing 3)
- LIN7C (lin-7 cell polarity scaffold C)
- MAP1LC3B (microtubule associated protein 1 light chain 3 beta)
- MMGT1 (membrane magnesium transporter 1)
- MXD1 (MAX dimerization protein 1)
- NAP1L5 (nucleosome assembly protein 1 like 5)
- NKIRAS1 (NFKB inhibitor interacting Ras like 1)
- NREP (neuronal regeneration related protein)
- OAZ2 (ornithine decarboxylase antizyme 2)
- PACSIN2 (protein kinase C and casein kinase substrate in neurons 2)
- PAIP1 (poly(A) binding protein interacting protein 1)
- PAX3 (paired box 3)
- PGM2L1 (phosphoglucomutase 2 like 1)
- PHF6 (PHD finger protein 6)
- PLPP6 (phospholipid phosphatase 6)
- PPP3CB (protein phosphatase 3 catalytic subunit beta)
- RAB21 (RAB21, member RAS oncogene family)
- RAB30 (RAB30, member RAS oncogene family)
- RAD23B (RAD23 nucleotide excision repair protein B)
- RNF139 (ring finger protein 139)
- RPA1 (replication protein A1)
- RYK (receptor like tyrosine kinase)
- SCOC (short coiled-coil protein)
- SEC23A (SEC23 homolog A, COPII component)
- SF3B1 (splicing factor 3b subunit 1)
- SKP1 (S-phase kinase associated protein 1)
- SLC10A2 (solute carrier family 10 member 2)
- SLC30A1 (solute carrier family 30 member 1)
- SNX18 (sorting nexin 18)
- SOX7 (SRY-box transcription factor 7)
- SUMO3 (small ubiquitin like modifier 3)
- TENT4B (terminal nucleotidyltransferase 4B)
- TMEM147 (transmembrane protein 147)
- TMEM255A (transmembrane protein 255A)
- TMOD2 (tropomodulin 2)
- TRIQK (triple QxxK/R motif containing)
- VEGFA (vascular endothelial growth factor A)
- XKR6 (XK related 6)
- ZBTB7C (zinc finger and BTB domain containing 7C)
- ZNF462 (zinc finger protein 462)
- ZNF532 (zinc finger protein 532)

Score weaker than -0.2, or not scored (248):
PSMB5, SPRYD7, SPTLC2, TENT5C, DHX40, ATXN7L3B, ATXN1L, GMCL1, FGD4, CDH7, PPP2CA, PARVB, FRMPD4, PPIP5K2, NAA15, ZZZ3, CAMLG, TNPO1, CHN1, ATP2B1, DPY19L1, TIMP2, CAND1, ZBTB16, HPCAL4,
NEUROD6, RIC1, KCNN3, XPOT, HAPSTR1, RPS6KA3, RIMKLA, GABPA, UBE3A, SYVN1, ZC3H6, ADARB2, NAPEPLD, AMOTL2, C2orf15, HOXA3, GPR22, PRMT7, TENM1, DCUN1D1, ZNF148, CCDC39, BICD2, HYCC1, ST3GAL2,
STC1, SERTAD2, TRABD2B, FLRT2, XYLB, TLK1, KPNA4, GRIN3A, ROBO2, RORA, ZBTB20, SMAD2, REXO1, FUBP1, FERRY3, ST8SIA2, THBD, DYRK2, ANK2, E2F3, HOXC13, B3GAT2, DARS1, NCOA7, SLC14A1,
RANBP6, FBXW2, POU6F1, PEX7, PTPRJ, ZFP91, EVI5, ETV5, STIM2, MBOAT2, RNF157, TPRG1, TRIM24, ABI2, XYLT1, LINC03122, EPB41L1, INHBA, ASPNAT, FOXP2, GPR173, ATP5PB, MTCL3, SULF1, PDE4D,
TIMP3, WNT4, RAD52, PTPN4, PPP1R12B, RNF169, RAB11A, TMED8, PACS2, MSRB3, MAPK1, SAMD4A, SOX5, TMEM229B, ETFBKMT, UBA6, PRP4K, NPEPPS, IGF2BP2, SAMD8, ADAMTS5, SLC23A2, THRB, COLEC10, GOLGA3,
PDZD8, PCDH17, SDC2, EIF4E3, YIPF4, C1orf35, TLL2, MEF2C, PGK1, MTF2, MATR3, CELF2, NNMT, RGMB, FBXO11, BTF3L4, HP1BP3, FOXB1, RAB11FIP4, KCNB1, PABPC1, CACNA2D2, DCPS, CD28, ZNF592,
RNF111, LAMC1, EMC8, RBM28, KDM7A, SETD9, SMTNL2, ZIC4, FOXL1, RGS7BP, ABHD5, DAG1, RGP1, FHL5, FAM162B, CLYBL, COMMD3-BMI1, SEC61A2, SOCS5, MGRN1, IL20RA, NAV3, AGFG1, CRKL, COPS2,
CERS6, ELFN2, SLC7A11, AC140061.12, TMCC1, BMI1, GPAT4, SYPL2, SMARCA5, ZKSCAN1, PHF21A, TCF20, AK3, KLF10, CANX, TCAIM, AP5M1, IGF1, CCNT2, NCS1, ITGA6, SUPT6H, KIT, PISD, AEBP2,
GPLD1, MB21D2, PAQR9, KLF12, MTCL1, BCLAF3, PPP1R10, BDNF, ERBB4, MSANTD4, NRG1, RCOR1, SNAP25, LONRF3, ESRRG, RERE, ARIH1, CNTN2, ANKH, RAPGEF1, DYRK1A, HMBOX1, GALNT13, NANOS1, FRK,
C11orf87, IREB2, SPATS2, TNIK, PRDM16, ANKRD28, INTS15, STAT5A, TOP2B, P2RY1, MIPOL1, CNP, HIPK2, TFAP2B, ARHGEF17, LHX1, TEAD1, TMBIM6, ADRA2A, MLEC, CD180, CPEB1, PKN2
